GO term: mRNA regulatory element binding translation repressor activity
Species: Aspergillus nidulans FGSC A4
Database: Gene Ontology annotations
Description: Antagonizes the ribosome-mediated translation of mRNA into a polypeptide via direct binding (through a selective and non-covalent interaction) to nucleic acid.
Identifier: GO:0000900
Synonyms: translation repressor activity, mRNA regulatory element binding
Parent terms: is a translation repressor activity
Aspect: molecular function
Evidence codes: IBA biological aspect of ancestor; IEA electronic annotation

Genes annotated directly (2):
- ANIA_06228 (uncharacterized protein): enables, IBA
- ssdA (mRNA-binding translational repressor SSD1): enables, IEA
